dorsal head epidermis anlage in statu nascendi
Drosophila melanogaster, Alliance of Genome Resources curated wild-type expression

Anlage in statu nascendi that will give rise to the dorsal head epidermis anlage.

Identifier: FBbt:00015249
Parent terms: is a anlage in statu nascendi; part of anterior ectoderm anlage

Genes expressed here (228):
- 18w: (embryonic stage 6, RNA in situ); (embryonic stage 5, RNA in situ); 1 more
- Alh: (embryonic stage 6, RNA in situ); (embryonic stage 4, RNA in situ); 1 more
- Ama: (embryonic stage 6, RNA in situ); (embryonic stage 4, RNA in situ); 1 more
- Ance: (embryonic stage 5, RNA in situ); (embryonic stage 4, RNA in situ); 1 more
- aos: (embryonic stage 4, RNA in situ); (embryonic stage 5, RNA in situ); 1 more
- apt: (embryonic stage 5, RNA in situ); (embryonic stage 4, RNA in situ); 1 more
- ASPP: (embryonic stage 5, RNA in situ); (embryonic stage 4, RNA in situ); 1 more
- Atet: (embryonic stage 5, RNA in situ); (embryonic stage 4, RNA in situ); 1 more
- Atg18a: (embryonic stage 5, RNA in situ); (embryonic stage 4, RNA in situ); 1 more
- Awh: (embryonic stage 4, RNA in situ); (embryonic stage 5, RNA in situ); 1 more
- bbg (big bang): (embryonic stage 6, RNA in situ); (embryonic stage 5, RNA in situ); 1 more
- Bili: (embryonic stage 6, RNA in situ); (embryonic stage 5, RNA in situ); 1 more
- Blimp-1: (embryonic stage 6, RNA in situ); (embryonic stage 4, RNA in situ); 1 more
- bmm: (embryonic stage 4, RNA in situ); (embryonic stage 6, RNA in situ); 1 more
- bnb: (embryonic stage 4, RNA in situ); (embryonic stage 5, RNA in situ); 1 more
- BNIP3: (embryonic stage 4, RNA in situ); (embryonic stage 5, RNA in situ); 1 more
- bowl: (embryonic stage 6, RNA in situ); (embryonic stage 4, RNA in situ); 1 more
- brat: (embryonic stage 5, RNA in situ); (embryonic stage 6, RNA in situ); 1 more
- brv2: (embryonic stage 6, RNA in situ); (embryonic stage 4, RNA in situ); 1 more
- brwl: (embryonic stage 4, RNA in situ); (embryonic stage 5, RNA in situ); 1 more
- btd: (embryonic stage 4, RNA in situ); (embryonic stage 6, RNA in situ); 1 more
- btn: (embryonic stage 5, RNA in situ); (embryonic stage 4, RNA in situ); 1 more
- bwa: (embryonic stage 6, RNA in situ); (embryonic stage 5, RNA in situ); 1 more
- Cad74A: (embryonic stage 5, RNA in situ); (embryonic stage 4, RNA in situ); 1 more
- Calx: (embryonic stage 5, RNA in situ); (embryonic stage 4, RNA in situ); 1 more
- Cdk7: (embryonic stage 4, RNA in situ); (embryonic stage 5, RNA in situ); 1 more
- CenB1A: (embryonic stage 4, RNA in situ); (embryonic stage 5, RNA in situ); 1 more
- CenG1A: (embryonic stage 5, RNA in situ); (embryonic stage 4, RNA in situ); 1 more
- CG10479: (embryonic stage 4, RNA in situ); (embryonic stage 6, RNA in situ); 1 more
- CG10939: (embryonic stage 5, RNA in situ); (embryonic stage 4, RNA in situ); 1 more
- CG10979 (uncharacterized protein): (embryonic stage 5, RNA in situ); (embryonic stage 6, RNA in situ); 1 more
- CG12420: (embryonic stage 6, RNA in situ); (embryonic stage 5, RNA in situ); 1 more
- CG12708: (embryonic stage 5, RNA in situ); (embryonic stage 4, RNA in situ); 1 more
- CG13287: (embryonic stage 6, RNA in situ); (embryonic stage 4, RNA in situ); 1 more
- CG13653: (embryonic stage 5, RNA in situ); (embryonic stage 4, RNA in situ); 1 more
- CG13894: (embryonic stage 4, RNA in situ); (embryonic stage 6, RNA in situ); 1 more
- CG14427 (uncharacterized protein): (embryonic stage 4, RNA in situ); (embryonic stage 5, RNA in situ); 1 more
- CG14711: (embryonic stage 4, RNA in situ); (embryonic stage 6, RNA in situ); 1 more
- CG15696 (uncharacterized protein): (embryonic stage 6, RNA in situ); (embryonic stage 4, RNA in situ); 1 more
- CG1663: (embryonic stage 6, RNA in situ); (embryonic stage 4, RNA in situ); 1 more
- CG17724: (embryonic stage 5, RNA in situ); (embryonic stage 6, RNA in situ); 1 more
- CG17786: (embryonic stage 6, RNA in situ); (embryonic stage 5, RNA in situ); 1 more
- CG2915: (embryonic stage 5, RNA in situ); (embryonic stage 4, RNA in situ); 1 more
- CG30431: (embryonic stage 5, RNA in situ); (embryonic stage 6, RNA in situ); 1 more
- CG3097: (embryonic stage 4, RNA in situ); (embryonic stage 6, RNA in situ); 1 more
- CG32982: (embryonic stage 4, RNA in situ); (embryonic stage 5, RNA in situ); 1 more
- CG3764: (embryonic stage 6, RNA in situ); (embryonic stage 4, RNA in situ); 1 more
- CG42342: (embryonic stage 4, RNA in situ); (embryonic stage 6, RNA in situ); 1 more
- CG43394: (embryonic stage 6, RNA in situ); (embryonic stage 5, RNA in situ); 1 more
- CG5346 (uncharacterized protein): (embryonic stage 5, RNA in situ); (embryonic stage 6, RNA in situ); 1 more
- CG5532: (embryonic stage 6, RNA in situ); (embryonic stage 5, RNA in situ); 1 more
- CG7182: (embryonic stage 4, RNA in situ); (embryonic stage 6, RNA in situ); 1 more
- CG7800: (embryonic stage 6, RNA in situ); (embryonic stage 5, RNA in situ); 1 more
- CG8654: (embryonic stage 6, RNA in situ); (embryonic stage 4, RNA in situ); 1 more
- CG9514: (embryonic stage 5, RNA in situ); (embryonic stage 6, RNA in situ); 1 more
- chn: (embryonic stage 5, RNA in situ); (embryonic stage 6, RNA in situ); 1 more
- chrb: (embryonic stage 6, RNA in situ); (embryonic stage 5, RNA in situ); 1 more
- ci: (embryonic stage 6, RNA in situ); (embryonic stage 4, RNA in situ); 1 more
- comm: (embryonic stage 5, RNA in situ); (embryonic stage 4, RNA in situ); 1 more
- comm2: (embryonic stage 6, RNA in situ); (embryonic stage 4, RNA in situ); 1 more
- Coop: (embryonic stage 6, RNA in situ); (embryonic stage 4, RNA in situ); 1 more
- corto: (embryonic stage 4, RNA in situ); (embryonic stage 5, RNA in situ); 1 more
- CycE: (embryonic stage 5, RNA in situ); (embryonic stage 4, RNA in situ); 1 more
- Cyp6d5: (embryonic stage 4, RNA in situ); (embryonic stage 6, RNA in situ); 1 more
- Cyt-b5: (embryonic stage 5, RNA in situ); (embryonic stage 4, RNA in situ); 1 more
- D: (embryonic stage 4, RNA in situ); (embryonic stage 5, RNA in situ); 1 more
- D2hgdh: (embryonic stage 4, RNA in situ); (embryonic stage 5, RNA in situ); 1 more
- dan: (embryonic stage 4, RNA in situ); (embryonic stage 6, RNA in situ); 1 more
- danr: (embryonic stage 5, RNA in situ); (embryonic stage 6, RNA in situ); 1 more
- DAT: (embryonic stage 5, RNA in situ); (embryonic stage 6, RNA in situ); 1 more
- dbo: (embryonic stage 6, RNA in situ); (embryonic stage 5, RNA in situ); 1 more
- Delta: (embryonic stage 5, RNA in situ); (embryonic stage 4, RNA in situ); 1 more
- Dll: (embryonic stage 6, RNA in situ); (embryonic stage 5, RNA in situ); 1 more
- dlp: (embryonic stage 5, RNA in situ); (embryonic stage 4, RNA in situ); 1 more
- DnaJ-1: (embryonic stage 4, RNA in situ); (embryonic stage 5, RNA in situ); 1 more
- Doc1: (embryonic stage 6, RNA in situ); (embryonic stage 5, RNA in situ); 1 more
- Doc2: (embryonic stage 4, RNA in situ); (embryonic stage 5, RNA in situ); 1 more
- Doc3: (embryonic stage 4, RNA in situ); (embryonic stage 5, RNA in situ); 1 more
- Dr (Drop): (embryonic stage 6, RNA in situ); (embryonic stage 5, RNA in situ); 1 more
- drl: (embryonic stage 5, RNA in situ); (embryonic stage 6, RNA in situ); 1 more
- drongo: (embryonic stage 6, RNA in situ); (embryonic stage 5, RNA in situ); 1 more
- Dus2: (embryonic stage 4, RNA in situ); (embryonic stage 5, RNA in situ); 1 more
- E(spl)m5-HLH: (embryonic stage 5, RNA in situ); (embryonic stage 6, RNA in situ); 1 more
- E2f1: (embryonic stage 5, RNA in situ); (embryonic stage 4, RNA in situ); 1 more
- E5: (embryonic stage 5, RNA in situ); (embryonic stage 6, RNA in situ); 1 more
- Ect3: (embryonic stage 4, RNA in situ); (embryonic stage 5, RNA in situ); 1 more
- Egfr: (embryonic stage 5, RNA in situ); (embryonic stage 4, RNA in situ); 1 more
- egr: (embryonic stage 4, RNA in situ); (embryonic stage 5, RNA in situ); 1 more
- Elba1: (embryonic stage 4, RNA in situ); (embryonic stage 5, RNA in situ); 1 more
- Elba2: (embryonic stage 4, RNA in situ); (embryonic stage 6, RNA in situ); 1 more
- EloA: (embryonic stage 4, RNA in situ); (embryonic stage 6, RNA in situ); 1 more
- ems: (embryonic stage 4, RNA in situ); (embryonic stage 5, RNA in situ); 1 more
- erm: (embryonic stage 4, RNA in situ); (embryonic stage 5, RNA in situ); 1 more
- esg: (embryonic stage 4, RNA in situ); (embryonic stage 6, RNA in situ); 1 more
- exex: (embryonic stage 4, RNA in situ); (embryonic stage 5, RNA in situ); 1 more
- eya: (embryonic stage 5, RNA in situ); (embryonic stage 4, RNA in situ); 1 more
- fd102C: (embryonic stage 4, RNA in situ); (embryonic stage 5, RNA in situ); 1 more
- fd19B: (embryonic stage 4, RNA in situ); (embryonic stage 5, RNA in situ); 1 more
- fj (four-jointed): (embryonic stage 4, RNA in situ); (embryonic stage 6, RNA in situ); 1 more
- Gasp: (embryonic stage 6, RNA in situ); (embryonic stage 5, RNA in situ); 1 more
- Gbs-70E: (embryonic stage 5, RNA in situ); (embryonic stage 6, RNA in situ); 1 more
- Gpo1: (embryonic stage 4, RNA in situ); (embryonic stage 6, RNA in situ); 1 more
- grh: (embryonic stage 5, RNA in situ); (embryonic stage 6, RNA in situ); 1 more
- grim: (embryonic stage 5, RNA in situ); (embryonic stage 4, RNA in situ); 1 more
- grn: (embryonic stage 5, RNA in situ); (embryonic stage 4, RNA in situ); 1 more
- gsb (gooseberry): (embryonic stage 6, RNA in situ); (embryonic stage 4, RNA in situ); 1 more
- gt: (embryonic stage 6, RNA in situ); (embryonic stage 5, RNA in situ); 1 more
- gukh: (embryonic stage 4, RNA in situ); (embryonic stage 5, RNA in situ); 1 more
- Hacl: (embryonic stage 6, RNA in situ); (embryonic stage 5, RNA in situ); 1 more
- halo: (embryonic stage 4, RNA in situ); (embryonic stage 5, RNA in situ); 1 more
- hb: (embryonic stage 5, RNA in situ); (embryonic stage 4, RNA in situ); 1 more
- hbn: (embryonic stage 6, RNA in situ); (embryonic stage 4, RNA in situ); 1 more
- HGTX: (embryonic stage 4, RNA in situ); (embryonic stage 5, RNA in situ); 1 more
- hkb: (embryonic stage 4, RNA in situ); (embryonic stage 6, RNA in situ); 1 more
- Hmx: (embryonic stage 4, RNA in situ); (embryonic stage 6, RNA in situ); 1 more
- Hsp83: (embryonic stage 6, RNA in situ); (embryonic stage 5, RNA in situ); 1 more
- htl: (embryonic stage 5, RNA in situ); (embryonic stage 4, RNA in situ); 1 more
- Ilp4: (embryonic stage 4, RNA in situ); (embryonic stage 5, RNA in situ); 1 more
- ind: (embryonic stage 4, RNA in situ); (embryonic stage 6, RNA in situ); 1 more
- insc: (embryonic stage 4, RNA in situ); (embryonic stage 5, RNA in situ); 1 more
- Invadolysin: (embryonic stage 5, RNA in situ); (embryonic stage 6, RNA in situ); 1 more
- jing: (embryonic stage 5, RNA in situ); (embryonic stage 4, RNA in situ); 1 more
- kek5: (embryonic stage 5, RNA in situ); (embryonic stage 6, RNA in situ); 1 more
- kel: (embryonic stage 4, RNA in situ); (embryonic stage 5, RNA in situ); 1 more
- knrl: (embryonic stage 6, RNA in situ); (embryonic stage 5, RNA in situ); 1 more
- Kr: (embryonic stage 6, RNA in situ); (embryonic stage 5, RNA in situ); 1 more
- L: (embryonic stage 6, RNA in situ); (embryonic stage 6, transcript expression) PMID:28860209; 3 more
- l(1)sc: (embryonic stage 5, RNA in situ); (embryonic stage 6, RNA in situ); 1 more
- Lac: (embryonic stage 4, RNA in situ); (embryonic stage 6, RNA in situ); 1 more
- link: (embryonic stage 4, RNA in situ); (embryonic stage 6, RNA in situ); 1 more
- LManII: (embryonic stage 4, RNA in situ); (embryonic stage 5, RNA in situ); 1 more
- Lmx1a: (embryonic stage 5, RNA in situ); (embryonic stage 6, RNA in situ); 1 more
- lok: (embryonic stage 4, RNA in situ); (embryonic stage 5, RNA in situ); 1 more
- lov: (embryonic stage 5, RNA in situ); (embryonic stage 4, RNA in situ); 1 more
- Lrch: (embryonic stage 5, RNA in situ); (embryonic stage 6, RNA in situ); 1 more
- Lrt: (embryonic stage 5, RNA in situ); (embryonic stage 6, RNA in situ); 1 more
- Meltrin (meltrin): (embryonic stage 4, RNA in situ); (embryonic stage 6, RNA in situ); 1 more
- MESR3: (embryonic stage 4, RNA in situ); (embryonic stage 6, RNA in situ); 1 more
- mfas: (embryonic stage 4, RNA in situ); (embryonic stage 6, RNA in situ); 1 more
- milt: (embryonic stage 5, RNA in situ); (embryonic stage 6, RNA in situ); 1 more
- mira: (embryonic stage 4, RNA in situ); (embryonic stage 6, RNA in situ); 1 more
- Mitf: (embryonic stage 6, RNA in situ); (embryonic stage 5, RNA in situ); 1 more
- msps: (embryonic stage 5, RNA in situ); (embryonic stage 4, RNA in situ); 1 more
- MsrA: (embryonic stage 4, RNA in situ); (embryonic stage 5, RNA in situ); 1 more
- Mvd: (embryonic stage 6, RNA in situ); (embryonic stage 4, RNA in situ); 1 more
- Myc: (embryonic stage 6, RNA in situ); (embryonic stage 4, RNA in situ); 1 more
- Nak: (embryonic stage 4, RNA in situ); (embryonic stage 6, RNA in situ); 1 more
- Ndae1: (embryonic stage 5, RNA in situ); (embryonic stage 6, RNA in situ); 1 more
- Ndfip: (embryonic stage 5, RNA in situ); (embryonic stage 6, RNA in situ); 1 more
- Nek2: (embryonic stage 5, RNA in situ); (embryonic stage 6, RNA in situ); 1 more
- net: (embryonic stage 4, RNA in situ); (embryonic stage 5, RNA in situ); 1 more
- Neu2: (embryonic stage 4, RNA in situ); (embryonic stage 6, RNA in situ); 1 more
- neur: (embryonic stage 4, RNA in situ); (embryonic stage 5, RNA in situ); 1 more
- Nin: (embryonic stage 4, RNA in situ); (embryonic stage 6, RNA in situ); 1 more
- noc: (embryonic stage 5, RNA in situ); (embryonic stage 6, RNA in situ); 1 more
- nod: (embryonic stage 4, RNA in situ); (embryonic stage 6, RNA in situ); 1 more
- nuf: (embryonic stage 5, RNA in situ); (embryonic stage 6, RNA in situ); 1 more
- numb: (embryonic stage 5, RNA in situ); (embryonic stage 6, RNA in situ); 1 more
- oc (ocelliless): (embryonic stage 4, RNA in situ); (embryonic stage 6, RNA in situ); 1 more
- Ocho: (embryonic stage 4, RNA in situ); (embryonic stage 6, RNA in situ); 1 more
- odd: (embryonic stage 4, RNA in situ); (embryonic stage 6, RNA in situ); 1 more
- Optix: (embryonic stage 5, RNA in situ); (embryonic stage 4, RNA in situ); 1 more
- p115: (embryonic stage 5, RNA in situ); (embryonic stage 4, RNA in situ); 1 more
- path: (embryonic stage 5, RNA in situ); (embryonic stage 4, RNA in situ); 1 more
- Pcl: (embryonic stage 4, RNA in situ); (embryonic stage 5, RNA in situ); 1 more
- pcs (parcas): (embryonic stage 5, RNA in situ); (embryonic stage 6, RNA in situ); 1 more
- pdm2: (embryonic stage 4, RNA in situ); (embryonic stage 6, RNA in situ); 1 more
- Pepck1 (Phosphoenolpyruvate carboxykinase 1): (embryonic stage 5, RNA in situ); (embryonic stage 6, RNA in situ); 1 more
- Pfrx (6-phosphofructo-2-kinase): (embryonic stage 5, RNA in situ); (embryonic stage 4, RNA in situ); 1 more
- phyl (phyllopod): (embryonic stage 6, RNA in situ); (embryonic stage 4, RNA in situ); 1 more
- pnt: (embryonic stage 5, RNA in situ); (embryonic stage 4, RNA in situ); 1 more
- Ppa: (embryonic stage 6, RNA in situ); (embryonic stage 4, RNA in situ); 1 more
- pros: (embryonic stage 5, RNA in situ); (embryonic stage 4, RNA in situ); 1 more
- Ptr: (embryonic stage 5, RNA in situ); (embryonic stage 4, RNA in situ); 1 more
- Pvf3: (embryonic stage 4, RNA in situ); (embryonic stage 5, RNA in situ); 1 more
- pxb: (embryonic stage 4, RNA in situ); (embryonic stage 6, RNA in situ); 1 more
- Rac2: (embryonic stage 5, RNA in situ); (embryonic stage 4, RNA in situ); 1 more
- rad50: (embryonic stage 4, RNA in situ); (embryonic stage 5, RNA in situ); 1 more
- RalGPS: (embryonic stage 4, RNA in situ); (embryonic stage 5, RNA in situ); 1 more
- rau (rau): (embryonic stage 6, RNA in situ); (embryonic stage 5, RNA in situ); 1 more
- rdx: (embryonic stage 5, RNA in situ); (embryonic stage 4, RNA in situ); 1 more
- retn: (embryonic stage 4, RNA in situ); (embryonic stage 5, RNA in situ); 1 more
- rho (rhomboid): (embryonic stage 6, RNA in situ); (embryonic stage 4, RNA in situ); 1 more
- RhoGEF3: (embryonic stage 4, RNA in situ); (embryonic stage 5, RNA in situ); 1 more
- rst: (embryonic stage 4, RNA in situ); (embryonic stage 6, RNA in situ); 1 more
- run: (embryonic stage 5, RNA in situ); (embryonic stage 4, RNA in situ); 1 more
- Rx (Retinal Homeobox): (embryonic stage 6, RNA in situ); (embryonic stage 5, RNA in situ); 1 more
- S: (embryonic stage 4, RNA in situ); (embryonic stage 5, RNA in situ); 1 more
- sala: (embryonic stage 4, RNA in situ); (embryonic stage 6, RNA in situ); 1 more
- salm: (embryonic stage 6, RNA in situ); (embryonic stage 5, RNA in situ); 1 more
- scw (screw): (embryonic stage 6, RNA in situ); (embryonic stage 5, RNA in situ); 1 more
- Sec22: (embryonic stage 5, RNA in situ); (embryonic stage 4, RNA in situ); 1 more
- Sec61beta: (embryonic stage 4, RNA in situ); (embryonic stage 5, RNA in situ); 1 more
- seq: (embryonic stage 6, RNA in situ); (embryonic stage 5, RNA in situ); 1 more
- shg: (embryonic stage 5, RNA in situ); (embryonic stage 6, RNA in situ); 1 more
- shn: (embryonic stage 4, RNA in situ); (embryonic stage 6, RNA in situ); 1 more
- Shrm: (embryonic stage 6, RNA in situ); (embryonic stage 5, RNA in situ); 1 more
- Sirt4: (embryonic stage 4, RNA in situ); (embryonic stage 5, RNA in situ); 1 more
- Six4: (embryonic stage 4, RNA in situ); (embryonic stage 6, RNA in situ); 1 more
- siz (schizo): (embryonic stage 4, RNA in situ); (embryonic stage 6, RNA in situ); 1 more
- sktl: (embryonic stage 5, RNA in situ); (embryonic stage 6, RNA in situ); 1 more
- Slimp: (embryonic stage 5, RNA in situ); (embryonic stage 4, RNA in situ); 1 more
- slp1: (embryonic stage 4, RNA in situ); (embryonic stage 6, RNA in situ); 1 more
- slp2: (embryonic stage 5, RNA in situ); (embryonic stage 6, RNA in situ); 1 more
- smo: (embryonic stage 6, RNA in situ); (embryonic stage 4, RNA in situ); 1 more
- SoxN: (embryonic stage 5, RNA in situ); (embryonic stage 4, RNA in situ); 1 more
- Su(H): (embryonic stage 5, RNA in situ); (embryonic stage 4, RNA in situ); 1 more
- Svil: (embryonic stage 6, RNA in situ); (embryonic stage 5, RNA in situ); 1 more
- tap: (embryonic stage 4, RNA in situ); (embryonic stage 6, RNA in situ); 1 more
- TfIIFalpha (Transcription factor IIFalpha): (embryonic stage 4, RNA in situ); (embryonic stage 5, RNA in situ); 1 more
- Thor: (embryonic stage 4, RNA in situ); (embryonic stage 5, RNA in situ); 1 more
- tkv: (embryonic stage 5, RNA in situ); (embryonic stage 4, RNA in situ); 1 more
- tll: (embryonic stage 5, RNA in situ); (embryonic stage 4, RNA in situ); 1 more
- tmod: (embryonic stage 6, RNA in situ); (embryonic stage 4, RNA in situ); 1 more
- toc (toucan): (embryonic stage 4, RNA in situ); (embryonic stage 6, RNA in situ); 1 more
- Toll-6: (embryonic stage 5, RNA in situ); (embryonic stage 6, RNA in situ); 1 more
- toy: (embryonic stage 6, RNA in situ); (embryonic stage 5, RNA in situ); 1 more
- Tre1: (embryonic stage 5, RNA in situ); (embryonic stage 4, RNA in situ); 1 more
- Trim9: (embryonic stage 5, RNA in situ); (embryonic stage 4, RNA in situ); 1 more
- Tsp: (embryonic stage 6, RNA in situ); (embryonic stage 4, RNA in situ); 1 more
- Ttd14: (embryonic stage 5, RNA in situ); (embryonic stage 6, RNA in situ); 1 more
- vls: (embryonic stage 5, RNA in situ); (embryonic stage 6, RNA in situ); 1 more
- vnd: (embryonic stage 4, RNA in situ); (embryonic stage 6, RNA in situ); 1 more
- wg: (embryonic stage 6, RNA in situ); (embryonic stage 4, RNA in situ); 1 more
- yellow-e3: (embryonic stage 6, RNA in situ); (embryonic stage 5, RNA in situ); 1 more
- zen: (embryonic stage 4, RNA in situ); (embryonic stage 5, RNA in situ); 1 more
- zfh2: (embryonic stage 5, RNA in situ); (embryonic stage 6, RNA in situ); 1 more
- ZnT63C: (embryonic stage 6, RNA in situ); (embryonic stage 5, RNA in situ); 1 more
